Organism: Homo sapiens
Source: DGIdb

Targets (7):
- DRD4 (dopamine receptor D4): agonist; ChEMBL
- AR (androgen receptor): DTC
- NFE2L2 (NFE2 like bZIP transcription factor 2): DTC
- DRD3 (dopamine receptor D3): agonist; ChEMBL
- DRD2 (dopamine receptor D2): agonist; ChEMBL
- NPSR1 (neuropeptide S receptor 1): DTC
- EHMT2 (euchromatic histone lysine methyltransferase 2): DTC

Compound: BROMOCRIPTINE MESYLATE
